GO term: ATP-dependent NAD(P)H-hydrate dehydratase activity
Species: Xenopus tropicalis
Database: Gene Ontology annotations
Description: Catalysis of the reaction: (6S)-6beta-hydroxy-1,4,5,6-tetrahydronicotinamide adenine dinucleotide + ATP = ADP + H+ + NAD(P)H + phosphate.
Identifier: GO:0047453
Synonyms: ATP-dependent H(4)NAD(P)OH dehydratase activity; ATP-dependent H4NAD(P)OH dehydratase activity
Parent terms: is a hydro-lyase activity
Aspect: molecular function
Evidence codes: IBA biological aspect of ancestor; IEA electronic annotation

Genes annotated directly (1):
- naxd (NAD(P)HX dehydratase): enables, IEA; IBA
